Organism: Homo sapiens
Source: Harmonizome dataset HMDB Metabolites of Enzymes
Set type: metabolite
Association: protein-metabolite associations by manual literature curation
Measurement: association by literature curation

Genes (20):
EPHX1, GSTA1, GSTA2, GSTA3, GSTA4, GSTA5, GSTK1, GSTM1, GSTM2, GSTM3, GSTM4, GSTM5, GSTO1, GSTO2, GSTP1, GSTT1, GSTT2B, MGST1, MGST2, MGST3

Gene set: Naphthalene epoxide
Link: http://www.hmdb.ca/metabolites/HMDB06215
